Disease: Morphologically altered structure
Species: Homo sapiens
Database: DisGeNET, all sources
UMLS: C1260954
Class: Anatomical Abnormality

Score below 0.1, mostly text-mined (46):
- VIM (vimentin)
- CRK (CRK proto-oncogene, adaptor protein)
- FN1 (fibronectin 1)
- ANXA5 (annexin A5)
- AQP5 (aquaporin 5)
- CASP3 (caspase 3)
- COL2A1 (collagen type II alpha 1 chain)
- MAPK14 (mitogen-activated protein kinase 14)
- CTNNB1 (catenin beta 1)
- DAB2 (DAB adaptor protein 2)
- EFNB3 (ephrin B3)
- EGF (epidermal growth factor)
- GLI1 (GLI family zinc finger 1)
- HGF (hepatocyte growth factor)
- HPX (hemopexin)
- MAP2 (microtubule associated protein 2)
- MMP13 (matrix metallopeptidase 13)
- MMP14 (matrix metallopeptidase 14)
- MYOG (myogenin)
- NEDD9 (neural precursor cell expressed, developmentally down-regulated 9)
- PIK3CA (phosphatidylinositol-4,5-bisphosphate 3-kinase catalytic subunit alpha)
- PIK3CB (phosphatidylinositol-4,5-bisphosphate 3-kinase catalytic subunit beta)
- PIK3CD (phosphatidylinositol-4,5-bisphosphate 3-kinase catalytic subunit delta)
- PIK3CG (phosphatidylinositol-4,5-bisphosphate 3-kinase catalytic subunit gamma)
- MAPK1 (mitogen-activated protein kinase 1)
- PTEN (phosphatase and tensin homolog)
- PVALB (parvalbumin)
- SFRP4 (secreted frizzled related protein 4)
- SOX9 (SRY-box transcription factor 9)
- VEGFA (vascular endothelial growth factor A)
- CXCR4 (C-X-C motif chemokine receptor 4)
- AIMP2 (aminoacyl tRNA synthetase complex interacting multifunctional protein 2)
- GRAP2 (GRB2 related adaptor protein 2)
- AHSA1 (activator of HSP90 ATPase activity 1)
- ADAMTS5 (ADAM metallopeptidase with thrombospondin type 1 motif 5)
- SPDEF (SAM pointed domain containing ETS transcription factor)
- RNF19A (ring finger protein 19A, RBR E3 ubiquitin protein ligase)
- POLDIP2 (DNA polymerase delta interacting protein 2)
- EIF3K (eukaryotic translation initiation factor 3 subunit K)
- FXYD5 (FXYD domain containing ion transport regulator 5)
- FOXQ1 (forkhead box Q1)
- MIR29B1 (microRNA 29b-1)
- MIR29B2 (microRNA 29b-2)
- MIR30A (microRNA 30a)
- MIR34A (microRNA 34a)
- OCLN (occludin)
